POLE2
Homo sapiens, Harmonizome dataset Pathway Commons Protein-Protein Interactions

polymerase (DNA directed), epsilon 2, accessory subunit.  (NCBI Entrez Gene Database, 5427)

Link: http://www.ncbi.nlm.nih.gov/gene/5427
Set type: interacting protein
Association: protein-protein associations from low-throughput or high-throughput protein-protein interaction data
Measurement: association by data aggregation

Genes (108):
GTF2I, TLE1, TFCP2L1, CTCF, USF2, NAV3, MCM5, ZBTB7A, HMGB1, POLE4, NR2F6, SMARCB1, SMARCC2, MCM7, SAP130, PARP2, CDC6, RPA1, ZBTB7B, NFIA, EHMT2, NFATC2, YEATS2, APEX1, TERF2,
ERG28, ZNF462, TTF2, ORC2, CKAP5, NFIC, CTBP1, THYN1, TERF2IP, ARID1A, MBD2, CDK2, WIZ, MCM4, MTA3, CDC45, VRK1, MCM8, TFAP4, ARID2, UBP1, ORC6, ZNF335, BTAF1, ZHX3,
HDAC1, UHRF2, HDAC2, MDM2, SAP18, ESRRA, BRCA1, PPP6R3, S100A8, ZZZ3, POLE, CHRAC1, MCM2, POLE3, TFCP2, HMGB2, TOPBP1, MDC1, ORC1, INO80E, PRDM16, RPA3, PKNOX1, MIDEAS, POLD4,
CDC7, DDX39B, SP3, NR2F1, MCM6, HPF1, RAN, RPA4, HMGB3, MTCL3, RAD17, NR2F2, ORC3, NGEF, ORC4, EHMT1, DNTTIP1, SMARCE1, MCM3, UBC, CABIN1, RAD50, SP1, KAT5, RPA2,
BRD7, ORC5, SIN3B, CLOCK, MCM10, DBF4, PCNA, EEF1A1
